Organism: Drosophila melanogaster
Source: FlyEnrichr library GO Biological Process GeneRIF Predicted zscore
Set type: genes predicted for the term from their co-expression with genes already linked to it

Genes (98):
18w, ab, Act5C, AGO1, alpha-Cat, aPKC, ara, B-H1, bou, bowl, Cad96Ca, Cad99C, ci, Cip4, Cirl, CtBP, Dad, dally, Dbp80, Delta, Dlish, Dll, dlp, drl, ds,
ec, EcR, ed, Egfr, emc, en, Eph, Ephrin, esn, ewg, exd, eyg, Fas3, fj, fng, ft, fw, fz, fz2, Gli, grh, grn, gukh, hbs, heph,
hh, hth, ihog, Inx2, Inx3, jing, kkv, knk, mav, mirr, mth, N, nkd, noc, Nrg, Nrx-IV, numb, ogre, pk, PlexB, Psi, rn, robo2, rols, salm,
sano, sas, sdk, Sema2b, Ser, shg, sinu, sn, stan, Sxl, TBPH, tkv, tnc, Toll-7, Tollo, Traf6, trn, uif, vari, wg, wnd, Wnt5, Zyx

Gene list: formation of a compartment boundary (GO:0060288)
